Disease: oncocytic carcinoma of the thyroid
Species: Danio rerio
Database: Alliance of Genome Resources disease annotations
Description: A thyroid gland follicular carcinoma that is characterized by the presence of large cells with eosinophilic granular cytoplasm and pleomorphic nuclei with prominent, eosinophilic nucleoli.
Identifier: DOID:8161
Synonyms: follicular thyroid cancer, Hurthle cell type; Hurthle cell carcinoma of the thyroid; Hurthle cell thyroid neoplasia; oncocytic (Hurthle-cell) carcinoma; thyroid gland Hurthle cell carcinoma; thyroid gland oncocytic carcinoma
Parent terms: is a follicular thyroid carcinoma
Evidence codes: IEA electronic annotation

Associated genes (6):
- cbx7a (chromobox 7a): marker via orthology, IEA based on CBX7 (Hsa)
- cbx7b (chromobox 7b): marker via orthology, IEA based on CBX7 (Hsa)
- ndufa13 (NADH:ubiquinone oxidoreductase subunit A13): implicated via orthology, IEA based on NDUFA13 (Hsa)
- psmb9a (proteasome 20S subunit beta 9a): marker via orthology, IEA based on PSMB9 (Hsa)
- psmb9b (proteasome 20S subunit beta 9b): marker via orthology, IEA based on PSMB9 (Hsa)
- timm44 (translocase of inner mitochondrial membrane 44 homolog (yeast)): implicated via orthology, IEA based on TIM44 (Sce)
